microRNA set: NONHSAG036401
Species: Homo sapiens
Database: miEAA, NPInter mature

microRNAs (16):
- hsa-miR-1306-3p
- hsa-miR-93-3p
- hsa-miR-5590-3p
- hsa-miR-19b-1-5p
- hsa-miR-519d-3p
- hsa-miR-106b-3p
- hsa-miR-526b-3p
- hsa-miR-379-3p
- hsa-miR-20b-3p
- hsa-miR-340-5p
- hsa-miR-106a-3p
- hsa-miR-454-3p
- hsa-miR-18b-5p
- hsa-miR-18a-3p
- hsa-miR-455-3p
- hsa-miR-142-3p
